Organism: Schizosaccharomyces pombe
Source: PomBase single-locus phenotype annotations

Genes whose perturbation gives this phenotype (5):
- dic1 (meiotic dynein intermediate chain Dic1): dic1delta (deletion, microscopy) PMID:20298435
- dli1 (meiotic dynein intermediate light chain Dli1/Dil1): dli1-FARA (amino_acid_mutation, Not assayed or wild type, microscopy) PMID:20298435
- klp2 (kinesin-14 family minus-end directed microtubule motor Klp2): klp2-SxDD1+2 (unknown, Not assayed or wild type, microscopy) PMID:23087209; klp2-SHNN-SNNN (amino_acid_mutation, Not assayed or wild type, microscopy) PMID:24039245
- ssm4 (dynactin microtubule-binding subunit, p150-Glued Ssm4): ssm4-NT (partial_amino_acid_deletion, Not assayed or wild type, microscopy) PMID:20298435; ssm4-KE (amino_acid_mutation, Not assayed or wild type, microscopy) PMID:20298435; ssm4delta (deletion, microscopy) PMID:20298435
- tip1 (CLIP170 family protein Tip1): tip1delta (deletion, microscopy) PMID:15177031

Further genes annotated to more specific terms (5):
rsp1, klp6, mto1, alp4, alp7

Phenotype: decreased protein localization to microtubule cytoskeleton during vegetative growth
A cell phenotype observed in the vegetative growth phase of the life cycle in which the localization of a protein to the microtubule cytoskeleton is decreased.
Identifier: FYPO:0000933
Synonyms: decreased protein localisation to microtubule cytoskeleton during vegetative growth; reduced protein localization to microtubule cytoskeleton during vegetative growth
Parent terms: is a abnormal protein localization to microtubule cytoskeleton during vegetative growth
Child terms with annotated genes: decreased protein localization to cortical microtubule cytoskeleton during vegetative growth (2); decreased protein localization to eMTOC during vegetative growth (1); decreased protein localization to interphase microtubule (3)
